Organism: Xenopus laevis
Source: Alliance of Genome Resources disease annotations
Evidence codes: IEA electronic annotation

Associated genes (2):
- fhl1.L (four and a half LIM domains 1 L homeolog): implicated via orthology, IEA based on FHL1 (Hsa)
- fhl1.S (four and a half LIM domains 1 S homeolog): implicated via orthology, IEA based on FHL1 (Hsa)

Disease: scapuloperoneal myopathy
A muscular dystrophy which begins at the lower legs and affects the shoulder region earlier and more severely than distal arm.
Identifier: DOID:0060253
Parent terms: is a Emery-Dreifuss muscular dystrophy
